Organism: Nakaseomyces glabratus CBS 138
Source: Gene Ontology annotations
Aspect: molecular function
Evidence codes: IEA electronic annotation

Genes annotated directly (2):
- CAGL0K02849g: enables, IEA
- CAGL0A03949g: enables, IEA

Further genes annotated to more specific terms (10):
- CAGL0A03872g
- CAGL0E01265g
- CAGL0F08063g
- CAGL0G03861g
- CAGL0G07579g
- CAGL0I02156g
- CAGL0J04488g
- CAGL0K04125g
- CAGL0L09625g
- SLA2 (Sla2p)

GO term: lipid binding
Binding to a lipid.
Identifier: GO:0008289
Parent terms: is a binding
Child terms with annotated genes: steroid binding (1); phospholipid binding (8); fatty acid derivative binding (1)
